Organism: Mus musculus (genes given as human orthologs)
Source: Harmonizome dataset MPO Gene-Phenotype Associations
Set type: phenotype
Association: gene-phenotype associations from phenotyping studies of knockout mice
Measurement: association by various assays depending on phenotype

Genes (16):
- ASIC1 (acid sensing ion channel subunit 1)
- AVPR1A (arginine vasopressin receptor 1A)
- CACNA1B (calcium voltage-gated channel subunit alpha1 B)
- CCL3L3 (C-C motif chemokine ligand 3 like 3)
- CCR5 (C-C motif chemokine receptor 5)
- DGKB (diacylglycerol kinase beta)
- GABBR2 (gamma-aminobutyric acid type B receptor subunit 2)
- GRIA1 (glutamate ionotropic receptor AMPA type subunit 1)
- HOMER1 (homer scaffold protein 1)
- IDUA (alpha-L-iduronidase)
- NTAN1 (N-terminal asparagine amidase)
- RASGRF1 (Ras protein specific guanine nucleotide releasing factor 1)
- SHANK1 (SH3 and multiple ankyrin repeat domains 1)
- SRR (serine racemase)
- TLR3 (toll like receptor 3)
- TNF (tumor necrosis factor)

Gene list: abnormal long term spatial reference memory
anomaly in long-term memory for spatial location information that is consolidated over hours and days after training or an encounter at that location (Mammalian Phenotype Ontology, MP_0008432)
Link: http://www.informatics.jax.org/searches/Phat.cgi?id=MP:0008432
